# neuroectodermal tumor cell

Organism: Homo sapiens
Source: Harmonizome dataset TISSUES Text-mining Tissue Protein Expression Evidence Scores
Set type: tissue
Association: protein-tissue associations from automated text-mining of biomedical literature
Measurement: association by text-mining

A neuroectodermal tumor is a tumor of the central or peripheral nervous system. (BRENDA Tissue and Enzyme Source Ontology, BTO_0005120)

Genes (114):
- EWSR1 (EWS RNA binding protein 1)
- RET (ret proto-oncogene)
- GAB1 (GRB2 associated binding protein 1)
- TPCN1 (two pore segment channel 1)
- HOXC6 (homeobox C6)
- NEUROD2 (neuronal differentiation 2)
- ST8SIA4 (ST8 alpha-N-acetyl-neuraminide alpha-2,8-sialyltransferase 4)
- HOXB3 (homeobox B3)
- EXO1 (exonuclease 1)
- TP53 (tumor protein p53)
- PCCA (propionyl-CoA carboxylase subunit alpha)
- CNTFR (ciliary neurotrophic factor receptor)
- FLI1 (Fli-1 proto-oncogene, ETS transcription factor)
- PPP1R15A (protein phosphatase 1 regulatory subunit 15A)
- PAX3 (paired box 3)
- ST8SIA2 (ST8 alpha-N-acetyl-neuraminide alpha-2,8-sialyltransferase 2)
- ASPH (aspartate beta-hydroxylase)
- GDNF (glial cell derived neurotrophic factor)
- NEFL (neurofilament light chain)
- NGF (nerve growth factor)
- HOXB4 (homeobox B4)
- CFLAR (CASP8 and FADD like apoptosis regulator)
- ALCAM (activated leukocyte cell adhesion molecule)
- ETS2 (ETS proto-oncogene 2, transcription factor)
- WEE1 (WEE1 G2 checkpoint kinase)
- GCGR (glucagon receptor)
- ENO2 (enolase 2)
- LIFR (LIF receptor subunit alpha)
- IDE (insulin degrading enzyme)
- EIF2AK3 (eukaryotic translation initiation factor 2 alpha kinase 3)
- FGFR1 (fibroblast growth factor receptor 1)
- ERN1 (endoplasmic reticulum to nucleus signaling 1)
- NTF3 (neurotrophin 3)
- CNTN5 (contactin 5)
- IGF1R (insulin like growth factor 1 receptor)
- JUN (Jun proto-oncogene, AP-1 transcription factor subunit)
- XRCC6 (X-ray repair cross complementing 6)
- ATF4 (activating transcription factor 4)
- CHGA (chromogranin A)
- SOX10 (SRY-box transcription factor 10)
- FGF2 (fibroblast growth factor 2)
- IGF1 (insulin like growth factor 1)
- GLYCTK (glycerate kinase)
- RAC3 (Rac family small GTPase 3)
- PAX7 (paired box 7)
- RAC1 (Rac family small GTPase 1)
- LRATD2 (LRAT domain containing 2)
- S100A4 (S100 calcium binding protein A4)
- MMP10 (matrix metallopeptidase 10)
- MAPK1 (mitogen-activated protein kinase 1)
- ATF3 (activating transcription factor 3)
- PI3 (peptidase inhibitor 3)
- NSMCE2 (NSE2 SUMO ligase component of SMC5/6 complex)
- ASCL1 (achaete-scute family bHLH transcription factor 1)
- EIF2S1 (eukaryotic translation initiation factor 2 subunit alpha)
- PRKDC (protein kinase, DNA-activated, catalytic subunit)
- MIR186 (microRNA 186)
- NEUROD1 (neuronal differentiation 1)
- SYP (synaptophysin)
- PPP1R12A (protein phosphatase 1 regulatory subunit 12A)
- RASSF1 (Ras association domain family member 1)
- LAP3 (leucine aminopeptidase 3)
- BCL2L1 (BCL2 like 1)
- DDIT3 (DNA damage inducible transcript 3)
- RARS1 (arginyl-tRNA synthetase 1)
- INSR (insulin receptor)
- CD177 (CD177 molecule)
- TRIB1 (tribbles pseudokinase 1)
- FGFR2 (fibroblast growth factor receptor 2)
- KIF1A (kinesin family member 1A)
- VIPR2 (vasoactive intestinal peptide receptor 2)
- SCG2 (secretogranin II)
- KIF1B (kinesin family member 1B)
- MAP4 (microtubule associated protein 4)
- NDUFB9 (NADH:ubiquinone oxidoreductase subunit B9)
- MTSS1 (MTSS I-BAR domain containing 1)
- PDGFC (platelet derived growth factor C)
- CGB7 (chorionic gonadotropin subunit beta 7)
- CGB5 (chorionic gonadotropin subunit beta 5)
- DMBT1 (deleted in malignant brain tumors 1)
- CGB3 (chorionic gonadotropin subunit beta 3)
- CGB8 (chorionic gonadotropin subunit beta 8)
- TNFSF10 (TNF superfamily member 10)
- VEGFB (vascular endothelial growth factor B)
- DDX19B (DEAD-box helicase 19B)
- CHGB (chromogranin B)
- DCXR (dicarbonyl and L-xylulose reductase)
- VIPR1 (vasoactive intestinal peptide receptor 1)
- MAP1B (microtubule associated protein 1B)
- SFRP1 (secreted frizzled related protein 1)
- NEFM (neurofilament medium chain)
- FHIT (fragile histidine triad diadenosine triphosphatase)
- TNIP1 (TNFAIP3 interacting protein 1)
- NEFH (neurofilament heavy chain)
- PIDD1 (p53-induced death domain protein 1)
- NFIC (nuclear factor I C)
- NFIX (nuclear factor I X)
- SPARC (secreted protein acidic and cysteine rich)
- NRG1 (neuregulin 1)
- CDKN2A (cyclin dependent kinase inhibitor 2A)
- CASP8 (caspase 8)
- FADD (Fas associated via death domain)
- LGALS4 (galectin 4)
- IGFBP2 (insulin like growth factor binding protein 2)
- GRB2 (growth factor receptor bound protein 2)
- CTNNB1 (catenin beta 1)
- GLI1 (GLI family zinc finger 1)
- DNMT3B (DNA methyltransferase 3 beta)
- PTPN3 (protein tyrosine phosphatase non-receptor type 3)
- RB1 (RB transcriptional corepressor 1)
- FOS (Fos proto-oncogene, AP-1 transcription factor subunit)
- TGFB3 (transforming growth factor beta 3)
- PDPN (podoplanin)
- MMP13 (matrix metallopeptidase 13)
